Organism: Homo sapiens
Source: Harmonizome dataset DISEASES Curated Gene-Disease Association Evidence Scores
Set type: disease
Association: gene-disease associations by integrating evidence from manual literature curation
Measurement: association by literature curation

Genes (24):
- CAPN3 (calpain 3)
- FKRP (fukutin related protein)
- SGCB (sarcoglycan beta)
- DES (desmin)
- POMGNT1 (protein O-linked mannose N-acetylglucosaminyltransferase 1 (beta 1,2-))
- DNAJB6 (DnaJ heat shock protein family (Hsp40) member B6)
- TCAP (titin-cap)
- TRAPPC11 (trafficking protein particle complex subunit 11)
- MYOT (myotilin)
- CAV3 (caveolin 3)
- TTN (titin)
- SGCG (sarcoglycan gamma)
- PLEC (plectin)
- FKTN (fukutin)
- LMNA (lamin A/C)
- DYSF (dysferlin)
- TRIM32 (tripartite motif containing 32)
- SGCD (sarcoglycan delta)
- GMPPB (GDP-mannose pyrophosphorylase B)
- POMT1 (protein O-mannosyltransferase 1)
- SGCA (sarcoglycan alpha)
- DAG1 (dystroglycan 1)
- POMT2 (protein O-mannosyltransferase 2)
- ANO5 (anoctamin 5)

Gene list: limb-girdle muscular dystrophy
A muscular dystrophy that is characterized by weakening of the muscles of the hip and shoulders which comprise the limb girdle muscles. (Human Disease Ontology, DOID_11724)
